Relations of Homo sapiens SMTNL2 in MSigDB transcription factor motif sets, through Pathway Commons

SMTNL2 has its expression controlled by ATP12A; CDC5L; LMO2; MYOD1; NF1; PAX4; TCF3; ZBTB14.